Organism: Mus musculus
Source: MSigDB 2026.2.Mm, Mammalian Phenotype Ontology

Members (10):
Atp7a Carm1 Cxadr F13a1 Fbn1 Lox Scg5 Tgfb3 Tgfbr1 Tgfbr2

Set: MP_HEMOTHORAX
bleeding into the pleural space
Exact source: MP:0005243
